Organism: Mus musculus
Source: MSigDB 2026.2.Mm, Mammalian Phenotype Ontology

Members (11):
- Vav3 (vav guanine nucleotide exchange factor 3)
- Ace2 (angiotensin converting enzyme 2)
- Ace (angiotensin I converting enzyme)
- Acvrl1 (activin A receptor, type II-like 1)
- Ren1 (renin 1 structural)
- Nr3c2 (nuclear receptor subfamily 3, group C, member 2)
- Agtr1a (angiotensin II receptor, type 1a)
- Hras (Hras proto-oncogene, GTPase)
- Samd1 (sterile alpha motif domain containing 1)
- Vdr (vitamin D (1,25-dihydroxyvitamin D3) receptor)
- Cyp11b2 (cytochrome P450, family 11, subfamily b, polypeptide 2)

Set: MP_ABNORMAL_ANGIOTENSIN_II_LEVEL
any anomaly in the concentration of angiotensin II, a vasoactive octapeptide produced by the action of angiotensin-converting enzyme on angiotensin I; it acts directly on vascular smooth muscle as a potent vasoconstrictor, affects cardiac contractility and heart rate through its action on the sympathetic nervous system, and alters renal sodium and water absorption through its ability to stimulate the zona glomerulosa cells of the adrenal cortex to synthesize and secrete aldosterone
Exact source: MP:0031227
